MPZL1
Homo sapiens, miEAA, miRTarBase mature

microRNAs (43):
- hsa-miR-548ad-5p
- hsa-miR-548aj-3p
- hsa-miR-548as-5p
- hsa-miR-548w
- hsa-miR-192-5p
- hsa-miR-548d-3p
- hsa-miR-587
- hsa-miR-548c-5p
- hsa-miR-548ae-5p
- hsa-miR-548y
- hsa-miR-548ay-5p
- hsa-miR-548b-5p
- hsa-miR-548a-5p
- hsa-miR-548ab
- hsa-miR-766-3p
- hsa-miR-548h-5p
- hsa-miR-155-5p
- hsa-miR-548aq-5p
- hsa-miR-548x-3p
- hsa-miR-548j-5p
- hsa-miR-7977
- hsa-miR-545-5p
- hsa-miR-548ar-5p
- hsa-miR-548bb-3p
- hsa-miR-548d-5p
- hsa-miR-548bb-5p
- hsa-miR-215-5p
- hsa-miR-548ak
- hsa-miR-548ap-5p
- hsa-miR-548z
- hsa-miR-548au-5p
- hsa-miR-548j-3p
- hsa-miR-548i
- hsa-miR-548o-5p
- hsa-miR-548am-5p
- hsa-miR-548ac
- hsa-miR-548n
- hsa-miR-548aq-3p
- hsa-miR-548h-3p
- hsa-miR-559
- hsa-miR-548am-3p
- hsa-miR-548ae-3p
- hsa-miR-548ah-3p
